# RHOXF2 (Rhox homeobox family member 2)

Organism: Homo sapiens
Source: ChEA3 tissue library, liver
Content: genes co-expressed with the factor in samples of this tissue

Co-expressed genes (300):
RHOXF2B, PAGE2, PAGE2B, DSCR8, RFPL4B, CT47A6, RPL18P13, SSX3, MAGEA6, MAGEA12, MAGEA3, SSX1, RP1-321E8.5, FKBP4P7, CT47A11, CT47B1, MAGEA1, CSAG1, ZNF80, FMR1NB, MAGEA2B, GAGE10, RP11-396M11.1, ACTBP8, CT45A6,
MAGEA8, CSAG4, CLEC2L, MAGEA4, MAGEA5P, AKR1C3, GTSF1, NOC2LP2, SUB1P3, CT47A1, TUBA3C, MAGEA11, MAGEA2, CH17-60O17.11, IGHVII-44-2D, MAGEA10, PRSS38, SSX4, SSX4B, CT45A1, CT45A3, SNRPEP2, CT45A5, GAGE12E, AC008268.2,
FKBP4P6, CSAG2, MAGEA9B, RP4-725G10.3, RP11-173E2.1, RP11-33A14.3, OR4Q1P, TUBA4B, FTLP3, RP11-366M4.17, CTAG1A, GAGE12H, PCID2, RP11-597K23.1, GAGE13, RP11-314A20.1, GAGE1, FTLP2, SSX6P, FTLP5, RP4-765C7.2, PRPS1L1, HSPE1P3, CT45A10, CSAG3,
SLC18A1, CD177P1, RP13-77O11.8, SSX15P, IL15, XAGE1B, PYY, CGRRF1, AF111168.1, LDHAP5, BRDT, RP11-559N14.6, HMGN2P16, RP3-406C18.2, LHCGR, GAGE12J, RP11-640N20.9, TMEM145, TYRL, RIMS2, AC007163.1, PPIAL4F, C5orf58, PMPCAP1, XAGE1A,
LDHAP3, HNRNPCL4, RP11-134G8.2, MAGEC2, NOC2LP1, RPL23AP75, RP11-465N4.2, RP11-64K7.1, CTAG1B, VGF, TRIM60, RPSAP32, RP11-339A11.1, MS4A13, CARTPT, DUXAP9, HSPD1P18, AC017081.1, AC017081.3, SLC25A5P5, PAGE1, RP11-136I14.3, ATP5F1AP1, UBE2SP1, RP11-153I24.5,
SNRPEP7, BTF3P5, FUCA2, REN, RARRES2P9, RP11-232L2.1, RP11-754I20.1, AC009517.2, IGHV3-22, TUBB8P7, RP1-249H1.3, EIF4A1P2, TULP3P1, L2HGDH, ASS1P11, LVRN, EIF4A1P4, PRAME, RPS26P35, FRG1FP, TM4SF19, SSX5, PAGE5, SPESP1, NHP2P2,
VCPKMT, PSMC6, TUFMP1, SPANXD, NTS, HNRNPCL2, GAGE2A, SENP3-EIF4A1, CHCHD2P4, EIF4A1P10, KRT20, TUBB1P1, TUBBP6, RP11-382M14.1, RP11-463H24.1, DPY19L2P2, LDHAP4, PDCL2, AC243945.1, CTD-2311B13.10, CYCSP25, RPL30P3, IFITM8P, LAMP1, RNASE10,
LDHAP7, RP11-10G15.4, RP11-382F24.1, NFU1P1, AC073333.1, MAGEA9, TUBB4AP1, RP11-506B6.7, NPFFR2, RP11-313M3.1, REEP2, HMGN2P10, HMGN2, SPATA31C2, VBP1, RP3-481A17.1, COX7B2, TUBBP1, SSX2B, ERGIC3, DYNLL1P7, SMIM11, COCH, RP11-1134I14.2, POLD2P1,
RPL12P17, RP5-859M6.1, RP11-118D22.3, IFITM2, AL590235.1, TIMM23, STPG4, NME6, B9D1, GRTP1, AC009120.8, PPP1R2P10, RP11-618I10.2, NPM1P35, RP11-288E14.2, RPL23AP84, RPL3P2, CRH, HMGN2P21, MYT1L, HMGN2P11, MTCYBP18, GJB6, UGT2B25P, TUBBP2,
TAF9, AC010412.1, AC022405.1, ALG1L1P, CD177, MED9, HNRNPA1P19, AC084290.2, TSSC2, IGHVII-30-43, RP11-959F10.5, SERF1A, GABRA2, DMAC2L, RP11-339B9.1, IHO1, HSP90AB2P, RPS3AP9, RPL12P38, RPL21P112, PRELID1P1, ATP5F1EP2, EIF4A1P9, BANF1P3, AC016739.2,
UBBP4, PPDPFL, RP11-566K19.12, SYCE1, COMMD3-BMI1, HMGN2P4, NRBF2P2, AC007390.4, AC011933.2, NXF2B, FTH1P4, TUBB2BP1, IGHVII-44-2, HNRNPCL1, DTYMK, TPH2, NDUFS5P2, RP11-31H15.2, POLE4, POU6F2, RP11-347H15.5, NHP2, KRT10, GAGE12F, GAGE12G,
RPL24P2, RPL23AP21, CYCSP55, SLC22A20P, CTD-2515C13.1, PPIAP32, GPAT2, CD3D, GAGE2E, HNRNPA1P46, NME1-NME2, TMEM117, CHODL, RP11-486A14.1, CRISP2, RP11-408P14.1, ZNF90P3, TUBAP1, GAPDHP72, MCTS1, RPL7P16, ZFP57, PIGM, RP11-1134I14.4, RPLP1P6
